GO term: negative regulation of stress fiber assembly
Species: Mus musculus
Database: Gene Ontology annotations
Description: Any process that stops, prevents, or reduces the frequency, rate or extent of the assembly a stress fiber, a bundle of microfilaments and other proteins found in fibroblasts.
Identifier: GO:0051497
Synonyms: down-regulation of stress fiber formation
Parent terms: is a negative regulation of actin filament bundle assembly; is a regulation of stress fiber assembly
Regulates: negatively regulates stress fiber assembly
Aspect: biological process
Evidence codes: IBA biological aspect of ancestor; IDA direct assay; IEA electronic annotation; IMP mutant phenotype; ISO sequence orthology; ISS sequence or structural similarity

Genes annotated directly (18):
- Kank2 (KN motif and ankyrin repeat domains 2): acts upstream of or within, ISO PMID:17996375
- Tjp1 (tight junction protein 1): involved in, IMP (occurs in microvascular endothelial cell) PMID:25753039
- Kank3 (KN motif and ankyrin repeat domains 3): acts upstream of or within, ISO PMID:17996375
- Inpp5k (inositol polyphosphate 5-phosphatase K): involved in, ISS; IEA; ISO
- Frmd7 (FERM domain containing 7): acts upstream of or within, IDA PMID:23967341
- Kank4 (KN motif and ankyrin repeat domains 4): acts upstream of or within, ISO PMID:17996375
- Myoc (myocilin): involved in, ISS; IEA; ISO
- S1pr1 (sphingosine-1-phosphate receptor 1): involved in, ISO; IEA
- Oaz3 (ornithine decarboxylase antizyme 3): involved in, ISO; IEA
- Coro2b (coronin, actin binding protein, 2B): acts upstream of or within, IMP (occurs in podocyte) PMID:29162887
- Arhgap28 (Rho GTPase activating protein 28): acts upstream of or within, IDA PMID:25211221 | involved in, IBA
- Rhpn1 (rhophilin, Rho GTPase binding protein 1): acts upstream of or within, IDA (occurs in podocyte) PMID:25071083; ISO (occurs in podocyte) PMID:25071083 | involved in, IBA
- Pik3r1 (phosphoinositide-3-kinase regulatory subunit 1): involved in, IDA PMID:11038173
- Tmeff2 (transmembrane protein with EGF-like and two follistatin-like domains 2): acts upstream of or within, ISO PMID:24632071
- Rhpn2 (rhophilin, Rho GTPase binding protein 2): involved in, IBA
- Tacstd2 (tumor-associated calcium signal transducer 2): involved in, IDA PMID:22194864
- Ppfia1 (protein tyrosine phosphatase, receptor type, f polypeptide (PTPRF), interacting protein (liprin), alpha 1): acts upstream of or within, IDA PMID:22266902; ISO
- Tmsb15b2 (thymosin beta 15b2): acts upstream of or within, IDA PMID:19233202

Genes annotated directly: involved in, IEA; ISO (8):
- Pak2 (p21 (RAC1) activated kinase 2)
- Wasf2 (WASP family, member 2)
- Pfn1 (profilin 1)
- Cgnl1 (cingulin-like 1)
- Arhgap6 (Rho GTPase activating protein 6)
- Phldb2 (pleckstrin homology like domain, family B, member 2)
- Was (Wiskott-Aldrich syndrome)
- F11r (F11 receptor)

Genes annotated directly: involved in, ISO (8):
- Met (met proto-oncogene, receptor tyrosine kinase)
- Clasp1 (CLIP associating protein 1)
- Arhgef18 (Rho/Rac guanine nucleotide exchange factor 18)
- Ppp1r9a (protein phosphatase 1, regulatory subunit 9A)
- Dlc1 (deleted in liver cancer 1)
- Clasp2 (CLIP associating protein 2)
- Arap1 (ArfGAP with RhoGAP domain, ankyrin repeat and PH domain 1)
- Stmn1 (stathmin 1)
